Disease: tyrosinemia type I
Species: Xenopus tropicalis
Database: Alliance of Genome Resources disease annotations
Description: A tyrosinemia that has material basis in deficiency of the enzyme fumarylacetoacetate hydrolase resulting in an increase in fumarylacetoacetate which inhibits previous steps in tyrosine degradation leading to an accumulation of tyrosine in the body.
Identifier: DOID:0050726
Synonyms: FAH-RELATED DISORDER; hepatorenal tyrosinemia; hepatorenal tyrosinemias; hereditary tyrosinemia, type I; type I hypertyrosinemia; tyrosinemia type 1
Parent terms: is a tyrosinemia
Evidence codes: IEA electronic annotation

Associated genes (1):
- fah (fumarylacetoacetate hydrolase (fumarylacetoacetase)): implicated via orthology, IEA based on FAH (Hsa), Fah (Mmu), Fah (Rno), fah-1 (Cel)
